Organism: Arabidopsis thaliana
Source: Gene Ontology annotations
Aspect: molecular function
Evidence codes: IDA direct assay

Genes annotated directly (1):
- CAT3: enables, IDA PMID:32330424

GO term: peptidyl-cysteine S-nitrosylase activity
Catalysis of the transfer of a nitric oxide (NO) group to a sulphur atom within a cysteine residue of a protein.
Identifier: GO:0035605
Synonyms: S-nitrosylase activity
Parent terms: is a transferase activity, transferring nitrogenous groups; is a catalytic activity, acting on a protein
